# loqs

Organism: Drosophila melanogaster
Source: FlyEnrichr library GO Biological Process 2018
Set type: genes annotated to a Gene Ontology biological process

Genes (74):
- Pka-C1 (Protein kinase, cAMP-dependent, catalytic subunit 1)
- mago (mago nashi)
- Chd1 (Chromodomain-helicase-DNA-binding protein 1)
- mus301 (mutagen-sensitive 301)
- wcd (wicked)
- aurB (aurora B)
- InR (Insulin-like receptor)
- spn-D (spindle D)
- kra (krasavietz)
- Stat92E (Signal-transducer and activator of transcription protein at 92E)
- dap (dacapo)
- squ (squash)
- spn-E (spindle E)
- endos (endosulfine)
- Sry-delta (Serendipity delta)
- dsh (dishevelled)
- crb (crumbs)
- sqz (squeeze)
- mael (maelstrom)
- spo (spook)
- mei-W68 (meiotic W68)
- cact (cactus)
- CG32022 (uncharacterized protein)
- fbl (fumble)
- Cdc42 (Cell division cycle 42)
- nsl1 (non-specific lethal 1)
- LIMK1 (LIM domain kinase 1)
- otu (ovarian tumor)
- mip40 (Myb-interacting protein 40)
- snf (sans fille)
- raptor (raptor)
- Ddx1 (Dead-box-1)
- JIL-1 (JIL-1 kinase)
- msn (misshapen)
- lov (jim lovell)
- l(2)gd1 (lethal (2) giant discs 1)
- neb (nebbish)
- Eip74EF (Ecdysone-induced protein 74EF)
- lin-28 (lin-28)
- Prat (Phosphoribosylamidotransferase)
- Rab11 (Rab11)
- stil (stand still)
- Mbs (Myosin binding subunit)
- phtm (phantom)
- EcR (Ecdysone receptor)
- drd (drop dead)
- vas (vasa)
- armi (armitage)
- spn-A (spindle A)
- pAbp (poly(A) binding protein)
- mdy (midway)
- ecd (ecdysoneless)
- spn-B (spindle B)
- Trl (Trithorax-like)
- Dlic (Dynein light intermediate chain)
- EDTP (Egg-derived tyrosine phosphatase)
- pip (pipe)
- Lar (Leukocyte-antigen-related-like)
- sqd (squid)
- M6 (M6)
- eIF4A (eukaryotic translation initiation factor 4A)
- ovo (ovo)
- ari-1 (ariadne 1)
- Top1 (Topoisomerase 1)
- bgcn (benign gonial cell neoplasm)
- Pfdn2 (Prefoldin 2)
- shrb (shrub)
- gig (gigas)
- elg1 (enhanced level of genomic instability 1)
- dom (domino)
- mts (microtubule star)
- E2f2 (E2F transcription factor 2)
- HDAC1 (Histone deacetylase 1)
- Hsp60C (Heat shock protein 60C)
